neutral amino acid transport
Mus musculus, Gene Ontology annotations

The directed movement of neutral amino acids, amino acids with no net charge, into, out of or within a cell, or between cells, by means of some agent such as a transporter or pore.

Identifier: GO:0015804
Parent terms: is a amino acid transport
Child terms with annotated genes: beta-alanine transport (3); asparagine transport (8); L-glutamine transport (8); L-cystine transport (6); glycine transport (19); isoleucine transport (4); L-leucine transport (12); proline transport (12); threonine transport (1); valine transport (4); alanine transport (20); serine transport (9); L-cysteine transport (5)
Aspect: biological process
Evidence codes: IBA biological aspect of ancestor; IDA direct assay; IEA electronic annotation; IMP mutant phenotype; ISO sequence orthology; ISS sequence or structural similarity

Genes annotated directly (18):
- Slc1a5 (solute carrier family 1 (neutral amino acid transporter), member 5): involved in, ISO
- Slc36a1 (solute carrier family 36 (proton/amino acid symporter), member 1): involved in, ISO; IEA
- Slc38a1 (solute carrier family 38, member 1): involved in, ISO; IEA
- Slc38a2 (solute carrier family 38, member 2): involved in, ISO; IEA
- Slc38a4 (solute carrier family 38, member 4): involved in, ISS; ISO; IEA
- Slc38a5 (solute carrier family 38, member 5): involved in, ISS; ISO; IEA
- Slc3a2 (solute carrier family 3 (activators of dibasic and neutral amino acid transport), member 2): involved in, ISO
- Slc43a1 (solute carrier family 43, member 1): involved in, IDA PMID:17322374; ISS; IBA; IEA; 1 more
- Slc43a2 (solute carrier family 43, member 2): involved in, IBA
- Slc6a15 (solute carrier family 6 (neurotransmitter transporter), member 15): involved in, IDA PMID:17931606; IEA; ISO
- Slc6a17 (solute carrier family 6 (neurotransmitter transporter), member 17): involved in, ISS; ISO; IEA
- Slc6a18 (solute carrier family 6 (neurotransmitter transporter), member 18): involved in, IDA PMID:19478081; IDA PMID:20377526
- Slc6a19 (solute carrier family 6 (neurotransmitter transporter), member 19): acts upstream of or within, IDA PMID:15044460 | involved in, IMP PMID:19185582; IBA
- Slc7a10 (solute carrier family 7 (cationic amino acid transporter, y+ system), member 10): acts upstream of or within, IDA PMID:10734121 | involved in, IDA PMID:10734121; IEA; ISO
- Slc7a5 (solute carrier family 7 (cationic amino acid transporter, y+ system), member 5): involved in, IBA; IEA; ISO
- Slc7a6 (solute carrier family 7 (cationic amino acid transporter, y+ system), member 6): involved in, ISS; IEA; ISO
- Slc7a8 (solute carrier family 7 (cationic amino acid transporter, y+ system), member 8): involved in, IBA; IEA; ISO
- Slc7a9 (solute carrier family 7 (cationic amino acid transporter, y+ system), member 9): involved in, ISS; IEA; ISO

Genes annotated directly: involved in, IEA (6):
Slc1a2, Slc1a3, Slc1a6, Slc1a7, Slc25a12, Slc25a13

Further genes annotated to more specific terms (31):
Ctns, Llgl2, Mfsd12, Nfe2l1, Nfkbie, Sfxn1, Sfxn2, Sfxn3, Slc1a1, Slc1a4, Slc25a38, Slc32a1, Slc36a2, Slc36a3, Slc36a4, Slc38a3, Slc38a6, Slc38a7, Slc38a9, Slc3a1, Slc6a14, Slc6a20a, Slc6a20b, Slc6a5, Slc6a6,
Slc6a7, Slc6a9, Slc7a11, Slc7a13, Slc7a4, Slc7a7
